epididymosome (GO:0098875)
Mus musculus, miEAA, GO Annotations indirect mature

microRNAs (2):
mmu-miR-3089-5p, mmu-miR-1195
